# Interactome of polycomb repressive complex 2 PRC2

Organism: Homo sapiens
Source: Harmonizome dataset WikiPathways Pathways 2024
Set type: pathway
Association: protein-pathway associations from curated pathways
Measurement: association by literature curation

Genes (16):
JARID2, RBBP7, SUZ12, MORC3, EZH2, EED, RBBP4, SETX, TRIM35, ELL, MTF2, STK38, AEBP2, BCLAF1, EZH1, THRAP3

Link: https://www.wikipathways.org/pathways/WP2916.html
